# regulation of granulocyte chemotaxis

Organism: Mus musculus
Source: Gene Ontology annotations
Aspect: biological process
Evidence codes: IBA biological aspect of ancestor; IEA electronic annotation; ISO sequence orthology; ISS sequence or structural similarity

Any process that modulates the rate, frequency or extent of granulocyte chemotaxis. Granulocyte chemotaxis is the movement of a granulocyte in response to an external stimulus.

Genes annotated directly (1):
- Camk1d (calcium/calmodulin-dependent protein kinase ID): involved in, ISS; IBA; IEA; ISO

Further genes annotated to more specific terms (61):
- C3ar1 (complement component 3a receptor 1)
- S100a14 (S100 calcium binding protein A14)
- Ptprj (protein tyrosine phosphatase receptor type J)
- Csf1r (colony stimulating factor 1 receptor)
- Nckap1l (NCK associated protein 1 like)
- Thbs1 (thrombospondin 1)
- Il1b (interleukin 1 beta)
- Akirin1 (akirin 1)
- Edn1 (endothelin 1)
- Nod2 (nucleotide-binding oligomerization domain containing 2)
- Thbs4 (thrombospondin 4)
- Mdk (midkine)
- Dpp4 (dipeptidylpeptidase 4)
- Mpp1 (membrane protein, palmitoylated)
- Cmklr1 (chemerin chemokine-like receptor 1)
- Ccl2 (C-C motif chemokine ligand 2)
- Slit2 (slit guidance ligand 2)
- Mapk1 (mitogen-activated protein kinase 1)
- Ccl21b (C-C motif chemokine ligand 21B (leucine))
- Tnfaip6 (tumor necrosis factor alpha induced protein 6)
- Lbp (lipopolysaccharide binding protein)
- Rarres2 (retinoic acid receptor responder (tazarotene induced) 2)
- Sell (selectin, lymphocyte)
- Cd74 (CD74 antigen (invariant polypeptide of major histocompatibility complex, class II antigen-associated))
- Perp (PERP, TP53 apoptosis effector)
- Csf1 (colony stimulating factor 1 (macrophage))
- Rac2 (Rac family small GTPase 2)
- C1qbp (complement component 1, q subcomponent binding protein)
- Cx3cl1 (C-X3-C motif chemokine ligand 1)
- Tirap (toll-interleukin 1 receptor (TIR) domain-containing adaptor protein)
- Mapk3 (mitogen-activated protein kinase 3)
- Xcl1 (chemokine (C motif) ligand 1)
- Slamf1 (signaling lymphocytic activation molecule family member 1)
- Ppbp (pro-platelet basic protein)
- Bst1 (bone marrow stromal cell antigen 1)
- Il23a (interleukin 23, alpha subunit p19)
- Mcu (mitochondrial calcium uniporter)
- Mospd2 (motile sperm domain containing 2)
- Dysf (dysferlin)
- Tnfsf18 (tumor necrosis factor (ligand) superfamily, member 18)
- Cxcr2 (C-X-C motif chemokine receptor 2)
- Mstn (myostatin)
- Rac1 (Rac family small GTPase 1)
- Ccl5 (C-C motif chemokine ligand 5)
- Dnm1l (dynamin 1-like)
- Dapk2 (death-associated protein kinase 2)
- Myo1f (myosin IF)
- Trem1 (triggering receptor expressed on myeloid cells 1)
- Ripor2 (RHO family interacting cell polarization regulator 2)
- Il34 (interleukin 34)
- Il4 (interleukin 4)
- Cxcl17 (C-X-C motif chemokine ligand 17)
- C5ar1 (complement component 5a receptor 1)
- C5ar2 (complement component 5a receptor 2)
- Ednra (endothelin receptor type A)
- Ccl19 (C-C motif chemokine ligand 19)
- Ccl21a (C-C motif chemokine ligand 21 (serine))
- Ccr7 (C-C motif chemokine receptor 7)
- Ptk2 (PTK2 protein tyrosine kinase 2)
- Trpv4 (transient receptor potential cation channel, subfamily V, member 4)
- Jam3 (junction adhesion molecule 3)

Identifier: GO:0071622
Parent terms: is a regulation of leukocyte chemotaxis
Regulates: regulates granulocyte chemotaxis
Child terms with annotated genes: positive regulation of macrophage chemotaxis (25); negative regulation of granulocyte chemotaxis (4); positive regulation of granulocyte chemotaxis (34); regulation of neutrophil chemotaxis (39); regulation of eosinophil chemotaxis (2)
